# Heterotrimeric G proteins

Organism: Homo sapiens
Source: HGNC gene groups

'G protein' usually refers to the membrane-associated heterotrimeric G proteins, sometimes referred to as the 'large' G proteins (as opposed to the subclass of smaller, monomeric small GTPases). These proteins are activated by G protein-coupled receptors and are made up of alpha, beta and gamma subunits, the latter two referred to as the beta-gamma complex

G protein subunits alpha (GNA) (16):
- GNAI2 (G protein subunit alpha i2)
- GNA14 (G protein subunit alpha 14)
- GNAI1 (G protein subunit alpha i1)
- GNAT3 (G protein subunit alpha transducin 3)
- GNAT2 (G protein subunit alpha transducin 2)
- GNA15 (G protein subunit alpha 15)
- GNA13 (G protein subunit alpha 13)
- GNA11 (G protein subunit alpha 11)
- GNAZ (G protein subunit alpha z)
- GNAL (G protein subunit alpha L)
- GNAQ (G protein subunit alpha q)
- GNAI3 (G protein subunit alpha i3)
- GNAT1 (G protein subunit alpha transducin 1)
- GNAS (GNAS complex locus)
- GNAO1 (G protein subunit alpha o1)
- GNA12 (G protein subunit alpha 12)

G protein subunits beta (GNB) (5):
GNB3, GNB4, GNB5, GNB1, GNB2

G protein subunits gamma (GNG) (13):
GNG10 GNG11 GNG12 GNG13 GNG14 GNG2 GNG3 GNG4 GNG5 GNG7 GNG8 GNGT1 GNGT2

Identifier: HGNC group 1431
Child terms with annotated genes: G protein subunits alpha (GNA) (16); G protein subunits beta (GNB) (5); G protein subunits gamma (GNG) (13)
